# Rabies (disorder)

Organism: Homo sapiens
Source: DisGeNET, all sources
Class: Disease or Syndrome

Score 0.1 to 0.3 (1):
THBS1

Score below 0.1, mostly text-mined (122):
- IFNA1 (interferon alpha 1)
- IFNA13 (interferon alpha 13)
- IL6 (interleukin 6)
- PAEP (progestagen associated endometrial protein)
- PREP (prolyl endopeptidase)
- TLR3 (toll like receptor 3)
- PTPN22 (protein tyrosine phosphatase non-receptor type 22)
- LSAMP (limbic system associated membrane protein)
- OCA2 (OCA2 melanosomal transmembrane protein)
- LAMP3 (lysosome associated membrane protein 3)
- ERVK-6 (endogenous retrovirus group K member 6, envelope)
- EGFLAM (EGF like, fibronectin type III and laminin G domains)
- ALB (albumin)
- EPHB6 (EPH receptor B6)
- MECP2 (methyl-CpG binding protein 2)
- MAP2K7 (mitogen-activated protein kinase kinase 7)
- TNF (tumor necrosis factor)
- MYOM2 (myomesin 2)
- RECQL4 (RecQ like helicase 4)
- HPSE (heparanase)
- MALT1 (MALT1 paracaspase)
- ERVW-1 (endogenous retrovirus group W member 1, envelope)
- ENOSF1 (enolase superfamily member 1)
- DNLZ (DNL-type zinc finger)
- ERVK-20 (endogenous retrovirus group K member 20)
- AKT1 (AKT serine/threonine kinase 1)
- ANGPT2 (angiopoietin 2)
- VPS51 (VPS51 subunit of GARP complex)
- CASP2 (caspase 2)
- CHRNA4 (cholinergic receptor nicotinic alpha 4 subunit)
- MAP3K8 (mitogen-activated protein kinase kinase kinase 8)
- CSF2 (colony stimulating factor 2)
- CYP1A2 (cytochrome P450 family 1 subfamily A member 2)
- CYP2C9 (cytochrome P450 family 2 subfamily C member 9)
- CYP2D6 (cytochrome P450 family 2 subfamily D member 6 (gene/pseudogene))
- CYP3A4 (cytochrome P450 family 3 subfamily A member 4)
- SLC26A3 (solute carrier family 26 member 3)
- DUSP5 (dual specificity phosphatase 5)
- EPHA3 (EPH receptor A3)
- ESR1 (estrogen receptor 1)
- FN1 (fibronectin 1)
- FUT2 (fucosyltransferase 2 (H blood group))
- GAS1 (growth arrest specific 1)
- GFAP (glial fibrillary acidic protein)
- GRM2 (glutamate metabotropic receptor 2)
- HMGB1 (high mobility group box 1)
- AGFG1 (ArfGAP with FG repeats 1)
- HSPA8 (heat shock protein family A (Hsp70) member 8)
- ICAM1 (intercellular adhesion molecule 1)
- IFIT2 (interferon induced protein with tetratricopeptide repeats 2)
- IFNB1 (interferon beta 1)
- IFNG (interferon gamma)
- IGF1 (insulin like growth factor 1)
- IGHA1 (immunoglobulin heavy constant alpha 1)
- IGHG3 (immunoglobulin heavy constant gamma 3 (G3m marker))
- IGKV@ (immunoglobulin kappa variable cluster)
- IL1A (interleukin 1 alpha)
- IL5 (interleukin 5)
- IL7 (interleukin 7)
- CXCL10 (C-X-C motif chemokine ligand 10)
- IRF3 (interferon regulatory factor 3)
- ITGB1 (integrin subunit beta 1)
- KPNA4 (karyopherin subunit alpha 4)
- LAMP1 (lysosome associated membrane protein 1)
- MAP2 (microtubule associated protein 2)
- MOG (myelin oligodendrocyte glycoprotein)
- MTM1 (myotubularin 1)
- MYC (MYC proto-oncogene, bHLH transcription factor)
- NEDD4 (NEDD4 E3 ubiquitin protein ligase)
- NEFH (neurofilament heavy chain)
- NGFR (nerve growth factor receptor)
- NTS (neurotensin)
- PRKN (parkin RBR E3 ubiquitin protein ligase)
- PCBP2 (poly(rC) binding protein 2)
- POLA1 (DNA polymerase alpha 1, catalytic subunit)
- PIK3CA (phosphatidylinositol-4,5-bisphosphate 3-kinase catalytic subunit alpha)
- PIK3CB (phosphatidylinositol-4,5-bisphosphate 3-kinase catalytic subunit beta)
- PIK3CD (phosphatidylinositol-4,5-bisphosphate 3-kinase catalytic subunit delta)
- PIK3CG (phosphatidylinositol-4,5-bisphosphate 3-kinase catalytic subunit gamma)
- PIK3R1 (phosphoinositide-3-kinase regulatory subunit 1)
- PIK3R2 (phosphoinositide-3-kinase regulatory subunit 2)
- POU3F4 (POU class 3 homeobox 4)
- MAPK3 (mitogen-activated protein kinase 3)
- RAB5A (RAB5A, member RAS oncogene family)
- SARS1 (seryl-tRNA synthetase 1)
- CCL5 (C-C motif chemokine ligand 5)
- CCL21 (C-C motif chemokine ligand 21)
- SOAT1 (sterol O-acyltransferase 1)
- STAT1 (signal transducer and activator of transcription 1)
- STAT3 (signal transducer and activator of transcription 3)
- TCEA1 (transcription elongation factor A1)
- UBA7 (ubiquitin like modifier activating enzyme 7)
- UBE2B (ubiquitin conjugating enzyme E2 B)
- RAB7A (RAB7A, member RAS oncogene family)
- RNGTT (RNA guanylyltransferase and 5'-phosphatase)
- TNFSF13 (TNF superfamily member 13)
- ARHGEF7 (Rho guanine nucleotide exchange factor 7)
- CH25H (cholesterol 25-hydroxylase)
- CBFA2T2 (CBFA2/RUNX1 partner transcriptional co-repressor 2)
- ISG15 (ISG15 ubiquitin like modifier)
- HDAC6 (histone deacetylase 6)
- CXCL13 (C-X-C motif chemokine ligand 13)
- TNFSF13B (TNF superfamily member 13b)
- PPP1R13B (protein phosphatase 1 regulatory subunit 13B)
- PIP5K1C (phosphatidylinositol-4-phosphate 5-kinase type 1 gamma)
- ERAL1 (Era like 12S mitochondrial rRNA chaperone 1)
- SGSM3 (small G protein signaling modulator 3)
- TFPT (TCF3 fusion partner)
- PPP1R12C (protein phosphatase 1 regulatory subunit 12C)
- SARS2 (seryl-tRNA synthetase 2, mitochondrial)
- SAGE1 (sarcoma antigen 1)
- TNIP2 (TNFAIP3 interacting protein 2)
- MUL1 (mitochondrial E3 ubiquitin protein ligase 1)
- RSAD2 (radical S-adenosyl methionine domain containing 2)
- DCD (dermcidin)
- CBLL2 (Cbl proto-oncogene like 2)
- RAB7B (RAB7B, member RAS oncogene family)
- MIR423 (microRNA 423)
- MIR455 (microRNA 455)
- MTRNR2L10 (MT-RNR2 like 10 (pseudogene))
- PERCC1 (proline and glutamate rich with coiled coil 1)
- ERVK-32 (endogenous retrovirus group K member 32, envelope)

UMLS: C0034494
